PFOCR Pathway Figure Associations 2024
Organism: Homo sapiens
Source: Harmonizome
Sets of genes/proteins extracted from pathway figures in research publications using optical character recognition, updated for 2024

PMC11201890__F2: CTNNB1, FOXM1, NLRP3, TRAF6, USP5
  USP5 participates in immune regulation through a variety of signaling pathways (Pathway Figure Optical Character Recognition, )
PMC10520362__F3: BMP5, DKK3, FOXL1, LGR5, RSPO3, WNT2B
  Mammalian Intestinal Development and Differentiation—The State of the Art (Pathway Figure Optical Character Recognition, )
PMC10751671__F1: IGF1, MTOR, VCAM1, VEGFA
  Impact of Physical Exercise on Melanoma Hallmarks: Current Status of Preclinical and Clinical Research (Pathway Figure Optical Character Recognition, )
PMC2864432__F3: BAD, GRB2, IGF1, IGF1R, SHE
  Insulin/IGF1 signalling pathways and AD (Pathway Figure Optical Character Recognition, )
PMC11130926__F1: QNG1, QTRT1, QTRT2
  Bacterial Q de novo and salvage pathways (Pathway Figure Optical Character Recognition, )
PMC10178434__F2: NAMPT, NAPRT, NMNAT1, NMNAT2, NMNAT3
  D+ synthesis pathways (Pathway Figure Optical Character Recognition, )
PMC10946266__F6: BAD, BAX, NLRP3
  MgH2 protects against APAP-AKI by inhibiting TXNIP/NLRP3/NFKB pathway (Pathway Figure Optical Character Recognition, )
PMC11214942__F5: CRK, MST1, PIEZO1, RAC1, RHOA, SRC
  Harnessing the potential of hydrogels for advanced therapeutic applications: current achievements and future directions (Pathway Figure Optical Character Recognition, )
PMC11357136__F2: NGF, PDK1, PTEN, RICTOR, ULK1
  Several modulator molecules linked to the signaling of GLP-1 receptor within the PI3K/AKT/mTOR pathway are demonstrated (Pathway Figure Optical Character Recognition, )
PMC25571__F9: APC, POP1, TCF3
  A model of cnxPg action (Pathway Figure Optical Character Recognition, )
PMC10221447__F3: ATF6, BAX, GRP, TNF
  Natural Products Targeting PI3K/AKT in Myocardial Ischemic Reperfusion Injury: A Scoping Review (Pathway Figure Optical Character Recognition, )
PMC2993245__F2: CDH1, EGF, EGFR, PTEN, SRC
  Negative regulation of junctional stability in RPE by the PI3K-ROS circuit (Pathway Figure Optical Character Recognition, )
PMC10940489__F7: SMAD2, SMAD3, SMAD4, STAT3
  STAT3 influences cardiac fibrosis through multiple pathways (Pathway Figure Optical Character Recognition, )
PMC1564204__F6: PC, SOD1, SOD2
  Schematic pathway of lipid turnover induced by Pi stress (Pathway Figure Optical Character Recognition, )
PMC3240145__F2: BAX, BID, DIABLO, FADD
  Intrinsic and extrinsic pathways of apoptosis (Pathway Figure Optical Character Recognition, )
PMC1900132__F1: ERF, SP1, YY1
  HCMV MIE promoter/enhancer and its cis-acting elements (Pathway Figure Optical Character Recognition, )
PMC10505339__F1: CTNNB1, LRP5, LRP6, NLK
  Interaction of Wnt/Beta-catenin and Wnt/Ca2+ signalling pathways in an inflammatory environment (Pathway Figure Optical Character Recognition, )
PMC10968836__F3: BID, FADD, RIPK1, XIAP
  TRAIL canonical signalling pro-apoptotic pathway (Pathway Figure Optical Character Recognition, )
PMC3177306__F2: APC, CTNNB1, DKK1, HIPK2, LRP5, LRP6
  The canonical vertebrate Wnt signaling pathway (Pathway Figure Optical Character Recognition, )
PMC1728094__F1: ICAM1, STAT3, VCAM1
  The receptor for IL-6 consists of the ligand binding component (IL-6R) and the signal-transducing gp130 (Pathway Figure Optical Character Recognition, )
PMC10139088__F5: CIC, FBP1, PFKFB3
  Metabolic plasticity regulation on tumour microenvironment (Pathway Figure Optical Character Recognition, )
PMC1895551__F1: BAD, CASP3, GRB2
  Prosurvival signaling pathways and their downstream targets (Pathway Figure Optical Character Recognition, )
PMC11311379__F9: CDH1, CSF1, CSF1R
  Regulatory effects of novel-m0230-3p on cell TJs and adhesion via CSF1/CSF1R/Ras signaling pathway in yak SCs (Pathway Figure Optical Character Recognition, )
PMC11240772__F1: APC, CTNNB1, LRP5, LRP6
  Active Canonical Wnt/Beta-Catenin Signaling Pathway (Pathway Figure Optical Character Recognition, )
PMC3033173__F2: ATF2, IRAK1, JAK3, RELB, TRADD
  LMP1 in promoting survival in PTLD (Pathway Figure Optical Character Recognition, )
PMC10308135__F4: LOX, PDGFRB, SPP1
  Mechanistic insight into lysyl oxidase in vascular remodeling and angiogenesis (Pathway Figure Optical Character Recognition, )
PMC10531058__F5: KEAP1, SOX2
  Nuclear factor erythroid 2 related factor 2 (NRF2) pathway (Pathway Figure Optical Character Recognition, )
PMC10037167__F1: MSTN, NOX4, SMAD3
  Myostatin silencing inhibits podocyte apoptosis in membranous nephropathy through Smad3/PKA/NOX4 signaling pathway (Pathway Figure Optical Character Recognition, )
PMC1855986__F9: ATM, ATR, CYCS, WEE1
  ATM-Mediated Transcriptional and Developmental Responses to Gamma-rays in Arabidopsis . (Pathway Figure Optical Character Recognition, )
PMC2830120__F3: FYN, JAK2, STAT3
  Nicotinic Acetylcholine Receptor Signalling: Roles in Alzheimer's Disease and Amyloid Neuroprotection (Pathway Figure Optical Character Recognition, )
